negative regulation of ruffle assembly
Canis lupus familiaris, Gene Ontology annotations

Any process that stops, prevents or reduces the frequency, rate or extent of ruffle assembly.

Identifier: GO:1900028
Synonyms: down regulation of membrane ruffle formation; down regulation of membrane ruffling; negative regulation of membrane ruffle formation; negative regulation of membrane ruffling
Parent terms: is a negative regulation of plasma membrane bounded cell projection assembly; is a regulation of ruffle assembly
Regulates: negatively regulates ruffle assembly
Aspect: biological process
Evidence codes: IBA biological aspect of ancestor; IEA electronic annotation

Genes annotated directly (1):
- ARHGAP24 (Rho GTPase activating protein 24): involved in, IBA; IEA
